tumor necrosis factor receptor binding
Homo sapiens, Harmonizome dataset GO Molecular Function Annotations 2023

Interacting selectively and non-covalently with the tumor necrosis factor receptor. (Gene Ontology, GO_0005164)

Link: http://amigo.geneontology.org/amigo/term/GO:0005164
Set type: molecular function
Association: gene-molecular function associations from curated gene annotations
Measurement: association by literature curation

Genes (10):
BABAM2, HSP90B2P, STAT1, TNF, TNFSF11, TRAF1, TRAF2, TRAF3, TRAF4, TRIM37
